# pyruvate fermentation to lactate

Organism: Caenorhabditis elegans
Source: Gene Ontology annotations
Aspect: biological process
Evidence codes: IBA biological aspect of ancestor

The anaerobic chemical reactions and pathways resulting in the breakdown of pyruvate into D-lactate or L-lactate.

Genes annotated directly (1):
- ldh-1 (L-lactate dehydrogenase): involved in, IBA

Identifier: GO:0019244
Synonyms: lactate anabolism from pyruvate; lactate biosynthetic process from pyruvate; lactate formation from pyruvate; lactate synthesis from pyruvate
Parent terms: is a lactate metabolic process; is a pyruvate fermentation
